Set: BCLAF1 (part 3 of 4)
Species: Homo sapiens
Database: Harmonizome dataset ENCODE Transcription Factor Targets
Description: BCL2-associated transcription factor 1. This gene encodes a transcriptional repressor that interacts with several members of the BCL2 family of proteins. Overexpression of this protein induces apoptosis, which can be suppressed by co-expression of BCL2 proteins. The protein localizes to dot-like structures throughout the nucleus, and redistributes to a zone near the nuclear envelope in cells undergoing apoptosis. Multiple transcript variants encoding different isoforms have been found for this gene. [provided by RefSeq, Jul 2008] (NCBI Entrez Gene Database, 9774)
Link: http://www.ncbi.nlm.nih.gov/gene/9774
Set type: transcription factor
Association: target gene-transcription factor associations by binding of transcription factor near transcription start site of gene
Measurement: transcription factor DNA-binding by ChIP-seq

Genes, continued:
MPV17L2, MPZL1, MPZL3, MREG, MRFAP1, MRFAP1L1, MRI1, MRM1, MRM2, MRM3, MRNIP, MROH8, MRPL1, MRPL10, MRPL11, MRPL12, MRPL13, MRPL15, MRPL16, MRPL17, MRPL18, MRPL19, MRPL20, MRPL21, MRPL22,
MRPL23, MRPL24, MRPL27, MRPL3, MRPL30, MRPL32, MRPL33, MRPL34, MRPL35, MRPL36, MRPL37, MRPL38, MRPL39, MRPL4, MRPL40, MRPL41, MRPL42, MRPL44, MRPL45P2, MRPL46, MRPL47, MRPL48, MRPL49, MRPL50, MRPL51,
MRPL52, MRPL53, MRPL54, MRPL57, MRPL58, MRPL9, MRPS10, MRPS11, MRPS12, MRPS14, MRPS15, MRPS16, MRPS17, MRPS18C, MRPS2, MRPS21, MRPS22, MRPS23, MRPS24, MRPS25, MRPS26, MRPS27, MRPS28, MRPS30, MRPS31,
MRPS33, MRPS34, MRPS35, MRPS5, MRPS6, MRPS7, MRRF, MRTO4, MS4A1, MS4A7, MSANTD2, MSC, MSGN1, MSH2, MSH3, MSH4, MSH6, MSL2, MSL3, MSL3B, MSMO1, MSRA, MSRB1, MST1, MST1P2,
MSTO2P, MT2A, MTA2, MTA3, MTAP, MTBP, MTCH1, MTCH2, MTCP1, MTDH, MTERF1, MTERF3, MTERF4, MTF1, MTF2, MTFMT, MTFP1, MTFR1, MTFR1L, MTFR2, MTG1, MTG2, MTHFD1, MTHFD1L, MTHFD2,
MTHFD2L, MTHFS, MTIF2, MTIF3, MTMR1, MTMR10, MTMR12, MTMR14, MTMR2, MTMR3, MTMR4, MTMR6, MTMR9, MTNAP1, MTO1, MTOR, MTPAP, MTPN, MTR, MTRES1, MTREX, MTRF1, MTRF1L, MTRFR, MTRR,
MTTP, MTX1, MTX2, MTX3, MUC1, MUC17, MUL1, MUS81, MUTYH, MVB12A, MVD, MVK, MVP, MX2, MXD1, MXD4, MXI1, MYB, MYBBP1A, MYBL1, MYBL2, MYBPC2, MYC, MYCBP2, MYCBPAP,
MYCL, MYD88, MYG1, MYH7B, MYH9, MYL12A, MYL12B, MYL5, MYL6, MYL6B, MYLIP, MYLK-AS1, MYNN, MYO18A, MYO19, MYO1D, MYO1E, MYO1G, MYO5A, MYO5B, MYO9A, MYO9B, MYOF, MYOM3, MZB1,
MZF1, MZT1, MZT2A, MZT2B, N4BP2, N4BP2L1, N4BP2L2, N4BP3, NAA15, NAA16, NAA20, NAA25, NAA35, NAA38, NAA40, NAA50, NAA80, NAAA, NAB1, NAB2, NABP1, NABP2, NACA, NACC1, NADK,
NADK2, NAE1, NAF1, NAGA, NAGK, NAGLU, NAGPA, NAMPT, NANOS1, NANP, NANS, NAP1L1, NAPA, NAPB, NAPEPLD, NAPG, NAPSA, NAPSB, NARF, NARS1, NARS2, NASP, NAT10, NAT14, NAXD,
NAXE, NBAS, NBEAL2, NBN, NBPF1, NBPF10, NBPF15, NBR1, NBR2, NCALD, NCAPD2, NCAPD3, NCAPG, NCAPG2, NCAPH, NCAPH2, NCBP1, NCBP2, NCBP3, NCDN, NCEH1, NCF2, NCF4, NCK1, NCK2,
NCKAP1, NCKAP1L, NCKAP5L, NCKIPSD, NCLN, NCOA2, NCOA3, NCOA4, NCOA5, NCOA7, NCOR1, NCOR2, NCR2, NCSTN, NDC1, NDC80, NDE1, NDEL1, NDFIP2, NDOR1, NDST2, NDUFA1, NDUFA10, NDUFA11, NDUFA12,
NDUFA13, NDUFA2, NDUFA3, NDUFA5, NDUFA6, NDUFA7, NDUFA9, NDUFAB1, NDUFAF1, NDUFAF2, NDUFAF3, NDUFAF4, NDUFAF5, NDUFAF6, NDUFAF7, NDUFB1, NDUFB10, NDUFB2, NDUFB3, NDUFB4, NDUFB5, NDUFB6, NDUFB7, NDUFB8, NDUFB9,
NDUFC1, NDUFC2, NDUFC2-KCTD14, NDUFS1, NDUFS3, NDUFS4, NDUFS5, NDUFS7, NDUFV1, NDUFV2, NDUFV3, NEAT1, NECAB3, NECAP1, NECAP2, NECTIN1, NECTIN2, NEDD1, NEDD4L, NEDD8, NEDD8-MDP1, NEDD9, NEIL2, NEIL3, NEK1,
NEK10, NEK3, NEK4, NEK6, NEK7, NEK8, NEK9, NELFA, NELFB, NELFCD, NEMF, NEMP2, NENF, NES, NETO2, NEU1, NEU3, NEURL2, NEURL3, NEURL4, NEUROG2, NEXMIF, NF2, NFAT5, NFATC3,
NFATC4, NFE2L1, NFE2L2, NFE2L3, NFIC, NFKB1, NFKB2, NFKBIA, NFKBIB, NFKBID, NFKBIE, NFKBIL1, NFKBIZ, NFS1, NFU1, NFX1, NFXL1, NFYA, NFYB, NFYC, NGDN, NGLY1, NGRN, NHEJ1, NHERF1,
NHLRC1, NHLRC2, NHLRC3, NHSL1-AS1, NIBAN1, NIBAN3, NICN1, NID1, NIF3L1, NIFK, NIN, NINJ1, NIP7, NIPA1, NIPA2, NIPAL1, NIPBL, NIPSNAP1, NIPSNAP2, NIPSNAP3A, NIT1, NIT2, NKAP, NKAPD1, NKAPP1,
NKG7, NKIRAS1, NKIRAS2, NKTR, NLE1, NLRC3, NLRC4, NLRX1, NMB, NMD3, NME1, NME1-NME2, NME2, NME3, NME4, NME6, NME7, NMI, NMNAT1, NMRAL1, NMRK1, NMT1, NMT2, NMUR1, NNT,
NOA1, NOB1, NOC2L, NOC3L, NOC4L, NOCT, NOD1, NOD2, NOL10, NOL11, NOL12, NOL7, NOL8, NOL9, NOLC1, NOM1, NOP10, NOP14, NOP14-AS1, NOP16, NOP2, NOP53, NOP56, NOP58, NOP9,
NOS3, NOSIP, NOTCH1, NOTCH2NLA, NOTUM, NOXA1, NPAS4, NPAT, NPC1, NPDC1, NPEPPS, NPL, NPLOC4, NPM1, NPM3, NPNT, NPR1, NPRL2, NPTXR, NQO1, NR1D2, NR1H2, NR1H3, NR2C1, NR2C2,
NR2C2AP, NR2F2, NR2F6, NR3C1, NR4A3, NR6A1, NRARP, NRAS, NRBF2, NRBP1, NRDC, NRDE2, NRF1, NRG2, NRIP1, NRM, NRROS, NRXN2, NSA2, NSD1, NSD2, NSD3, NSFL1C, NSL1, NSMAF,
NSMCE1, NSMCE2, NSMCE3, NSMCE4A, NSRP1, NSUN2, NSUN3, NSUN4, NSUN5, NSUN6, NT5C, NT5C2, NT5C3A, NT5DC1, NT5DC2, NT5DC3, NT5E, NTAN1, NTAQ1, NTHL1, NTMT1, NUB1, NUBP1, NUBPL, NUCB2,
NUCKS1, NUCLEOLIN, NUDCD1, NUDCD2, NUDCD3, NUDT1, NUDT12, NUDT13, NUDT15, NUDT16L1, NUDT17, NUDT18, NUDT19, NUDT21, NUDT22, NUDT3, NUDT4, NUDT4B, NUDT5, NUDT6, NUDT8, NUDT9, NUF2, NUFIP1, NUFIP2,
NUMA1, NUP107, NUP133, NUP153, NUP155, NUP160, NUP188, NUP205, NUP210, NUP214, NUP35, NUP37, NUP42, NUP43, NUP50, NUP54, NUP58, NUP62, NUP85, NUP88, NUP93, NUP98, NUS1, NUSAP1, NUTF2,
NVL, NXF1, NXT1, NXT2, NYAP1, OARD1, OAS1, OAS2, OAS3, OAZ1, OAZ3, OBI1, OCIAD1, OCLN, ODAD1, ODAD3, ODAD4, ODC1, ODF2, ODF2L, ODR4, OFD1, OGA, OGDH, OGFOD1,
OGFOD2, OGFOD3, OGFR, OGG1, OGT, OIP5, OIP5-AS1, OLA1, OLFML3, OLMALINC, OMA1, OPA1, OPA3, OR2AK2, OR2L13, OR2T1, OR4D11, OR51B5, OR5B21, OR6K3, ORAI1, ORAI2, ORAI3, ORC1, ORC2,
ORC3, ORC4, ORC5, ORC6, ORMDL1, ORMDL2, ORMDL3, OS9, OSBPL11, OSBPL3, OSBPL7, OSBPL8, OSCAR, OSGEP, OSGEPL1, OSGIN2, OSR2, OST4, OSTF1, OSTM1, OTUB1, OTUD1, OTUD3, OTUD4, OTUD7B,
OTULIN, OVCA2, OXA1L, OXCT1, OXLD1, OXNAD1, OXR1, OXSM, OXSR1, OXTR, P2RX4, P2RX5, P2RX5-TAX1BP3, P2RY1, P2RY10, P2RY11, P2RY8, P3H1, P3H2, P3H4, P4HA1, P4HB, P4HTM, PA2G4, PAAF1,
PABIR1, PABPC1, PABPC1L, PABPC4, PABPN1, PACC1, PACRG, PACS1, PACS2, PAF1, PAFAH1B1, PAFAH1B2, PAFAH2, PAG1, PAGR1, PAICS, PAIP1, PAIP2, PAK1, PAK1IP1, PAK2, PALB2, PALD1, PALM2AKAP2, PALS1,
PALS2, PAM, PAM16, PAN2, PAN3, PAN3-AS1, PANK1, PANK2, PANK3, PANK4, PANX1, PAPOLA, PAPSS1, PAQR3, PAQR4, PAQR8, PARD6A, PARK7, PARL, PARM1, PARN, PARP1, PARP12, PARP14, PARP15,
PARP2, PARP3, PARP4, PARP6, PARP8, PARP9, PARPBP, PARS2, PARVG, PASK, PATZ1, PAX5, PAXBP1, PAXBP1-AS1, PAXIP1, PBK, PBLD, PBRM1, PBX2, PBX3, PC, PCBD2, PCBP1, PCBP1-AS1, PCBP2,
PCCA, PCCB, PCDH1, PCDH12, PCDH9, PCDHGA10, PCDHGA11, PCDHGC3, PCED1A, PCED1B, PCF11, PCGF5, PCGF6, PCID2, PCIF1, PCK2, PCM1, PCMT1, PCMTD1, PCNA, PCNA-AS1, PCNP, PCNT, PCNX1, PCNX3,
PCNX4, PCOTH, PCSK7, PCTP, PCYT1A, PDAP1, PDCD1, PDCD10, PDCD11, PDCD1LG2, PDCD2, PDCD4, PDCD5, PDCD6, PDCD6IP, PDCD7, PDCL3, PDE12, PDE1B, PDE4A, PDE6D, PDE7A, PDE8A, PDF, PDHB,
PDHX, PDIA4, PDIA5, PDIA6, PDIK1L, PDK1, PDK2, PDLIM1, PDLIM7, PDPK1, PDRG1, PDS5A, PDS5B, PDSS1, PDSS2, PDXDC1, PDZD11, PDZD8, PDZD9, PEA15, PEAK1, PEBP1, PEDS1, PEDS1-UBE2V1, PEF1,
PEG10, PELI1, PELP1, PEMT, PER1, PER2, PET117, PEX1, PEX10, PEX11B, PEX12, PEX13, PEX14, PEX16, PEX19, PEX2, PEX26, PEX3, PEX39, PEX5L, PEX6, PEX7, PFAS, PFDN2, PFDN4,
PFDN5, PFKFB2, PFKL, PFKM, PFN1, PFN4, PGAM1, PGAM2, PGAM5, PGAP1, PGAP2, PGAP3, PGAP6, PGBD1, PGBD2, PGBD4, PGD, PGGT1B, PGK1, PGLS, PGM1, PGM2, PGM2L1, PGM3, PGP,
PGPEP1, PGRMC1, PGRMC2, PGS1, PHACTR4, PHAX, PHB1, PHB2, PHC3, PHF1, PHF10, PHF11, PHF12, PHF13, PHF19, PHF20, PHF21A, PHF23, PHF5A, PHF8, PHIP, PHKA2, PHKB, PHKG2, PHLDA1,
PHLPP1, PHOSPHO2, PHOSPHO2-KLHL23, PHPT1, PHRF1, PHTF1, PHTF2, PI4K2B, PI4KA, PI4KB, PIAS1, PIAS3, PIAS4, PIBF1, PICALM, PIDD1, PIERCE1, PIEZO1, PIEZO2, PIF1, PIGB, PIGC, PIGF, PIGG, PIGH,
PIGL, PIGM, PIGO, PIGP, PIGQ, PIGS, PIGT, PIGU, PIGV, PIGW, PIGX, PIGY, PIGZ, PIH1D1, PIH1D2, PIK3AP1, PIK3C3, PIK3CA, PIK3CD, PIK3CD-AS1, PIK3CG, PIK3IP1, PIK3R1, PIK3R2, PIK3R3,
PIK3R5, PIK3R6, PIKFYVE, PILRB, PIM1, PIM2, PIM3, PIMREG, PIN1, PIN4, PINX1, PIP4K2A, PIP4K2B, PIP4P2, PIP5K1A, PIP5K1B, PISD, PITHD1, PITPNA, PITPNB, PITPNC1, PITPNM1, PJA2, PJVK, PKD2L2,
PKIA, PKIB, PKIG, PKM, PKMYT1, PKN2, PKN3, PKNOX1, PKP4, PLA1A, PLA2G4C, PLA2G6, PLAA, PLAAT2, PLAAT4, PLAG1, PLAGL1, PLAGL2, PLAU, PLCL1, PLCL2, PLCXD2, PLD3, PLD4, PLD6,
PLEC, PLEK, PLEKHA1, PLEKHA2, PLEKHA3, PLEKHA8, PLEKHA8P1, PLEKHB2, PLEKHF2, PLEKHG1, PLEKHG2, PLEKHG4, PLEKHG7, PLEKHJ1, PLEKHM3, PLEKHO1, PLGRKT, PLIN2, PLK1, PLK3, PLK4, PLLP, PLOD1, PLPBP, PLPP1,
PLPP5, PLPP6, PLRG1, PLS1, PLSCR1, PLSCR3, PLXDC1, PLXNB2, PLXNB3, PLXNC1, PM20D2, PMAIP1, PMEL, PMF1, PMF1-BGLAP, PMM2, PMPCA, PMPCB, PMS1, PMS2, PMS2P1, PMS2P3, PMS2P4, PMS2P5, PMVK,
PNISR, PNKD, PNKP, PNMA1, PNMT, PNN, PNO1, PNP, PNPLA4, PNPLA6, PNPLA7, PNPLA8, PNPT1, PNRC1, PNRC2, POC1A, POC1B, POC1B-GALNT4, POC5, POFUT1, POFUT2, POFUT3, POFUT4, POGK, POGLUT1,
POGLUT2, POGLUT3, POGZ, POLA1, POLA2, POLB, POLD1, POLD2, POLD3, POLD4, POLDIP2, POLDIP3, POLE, POLE2, POLE3, POLE4, POLG, POLG2, POLH, POLI, POLK, POLM, POLQ, POLR1A, POLR1B,
POLR1C, POLR1F, POLR1G, POLR1H, POLR2A, POLR2B, POLR2C, POLR2D, POLR2E, POLR2G, POLR2H, POLR2I, POLR2J, POLR2J3, POLR2J4, POLR2K, POLR2L, POLR2M, POLR3A, POLR3B, POLR3C, POLR3D, POLR3E, POLR3F, POLR3G,
POLR3GL, POLR3H, POLR3K, POLRMT, POM121, POM121L2, POMK, POMP, POMT1, POMT2, POP4, POP5, POP7, POR, PORCN, POT1, POU2AF1, POU2F1, POU2F2, POU2F3, POU4F1, POU6F1, PPA1, PPA2, PPAN,
PPAN-P2RY11, PPARD, PPARGC1B, PPAT, PPCDC, PPCS, PPFIA1, PPFIA3, PPFIBP2, PPHLN1, PPIA, PPIB, PPID, PPIE, PPIEL, PPIF, PPIG, PPIH, PPIL1, PPIL2, PPIL3, PPIL4, PPIL6, PPM1B, PPM1D,
PPM1F, PPM1G, PPM1K, PPM1M, PPME1, PPOX, PPP1CA, PPP1CB, PPP1CC, PPP1R12A, PPP1R12B, PPP1R12C, PPP1R13L, PPP1R14B, PPP1R15A, PPP1R15B, PPP1R16B, PPP1R2, PPP1R21, PPP1R27, PPP1R35, PPP1R37, PPP1R3B, PPP1R3D, PPP1R3E,
PPP1R7, PPP1R8, PPP1R9B, PPP2CA, PPP2CB, PPP2R1A, PPP2R1B, PPP2R2A, PPP2R3B, PPP2R3C, PPP2R5A, PPP2R5B, PPP2R5E, PPP3CA, PPP3CA-DT, PPP3CB, PPP3CC, PPP3R1, PPP4C, PPP4R1, PPP4R1L, PPP4R2, PPP4R3A, PPP4R3B, PPP5C,
PPP6C, PPP6R1, PPP6R2, PPP6R3, PPRC1, PPT1, PPTC7, PPWD1, PQBP1, PRADC1, PRAF2, PRAM1, PRC1, PRCC, PRCP, PRDM1, PRDM10, PRDM10-DT, PRDM15, PRDM2, PRDM4, PRDX1, PRDX2, PRDX3, PRDX4,
PRDX5, PRELID1, PRELID3A, PREP, PREPL, PREX1, PRH1-PRR4, PRICKLE1, PRICKLE4, PRIM1, PRIM2, PRIMPOL, PRKAB1, PRKAB2, PRKACA, PRKACB, PRKAG1, PRKAR1A, PRKAR1B, PRKAR2A, PRKAR2B, PRKCB, PRKCD, PRKCE, PRKCH,
PRKCI, PRKCSH, PRKD2, PRKDC, PRKN, PRKRA, PRKRIP1, PRMT1, PRMT2, PRMT2IP, PRMT3, PRMT5, PRMT6, PRMT7, PRMT9, PRND, PROB1, PRORP, PRORSD1P, PROSER1, PRP4K, PRPF18, PRPF19, PRPF3, PRPF31,
PRPF38A, PRPF38B, PRPF39, PRPF4, PRPF40A, PRPF40B, PRPF6, PRPF8, PRPS2, PRPSAP1, PRPSAP2, PRR11, PRR12, PRR13, PRR14, PRR14L, PRR18, PRR7, PRRC1, PRRC2C, PRRG2, PRRT2, PRRT3, PRSS12, PRSS27,
PRSS30P, PRSS50, PRUNE1, PRXL2A, PRXL2B, PSCA, PSD, PSD4, PSEN1, PSENEN, PSIP1, PSMA2, PSMA3, PSMA3-AS1, PSMA4, PSMA5, PSMA6, PSMA7, PSMB1, PSMB10, PSMB2, PSMB3, PSMB4, PSMB5, PSMB6,
PSMB7, PSMB8, PSMC1, PSMC2, PSMC3, PSMC3IP, PSMC4, PSMC5, PSMC6, PSMD1, PSMD10, PSMD11, PSMD12, PSMD13, PSMD14, PSMD2, PSMD3, PSMD4, PSMD5, PSMD6, PSMD7, PSMD8, PSMD9, PSME2, PSME3,
PSME3IP1, PSMG1, PSMG2, PSMG3, PSMG4, PSORS1C2, PSPC1, PSPH, PSTK, PTAR1, PTBP1, PTBP3, PTCD1, PTCD2, PTCD3, PTDSS1, PTDSS2, PTEN, PTER, PTGES2, PTGES3, PTGR2, PTGR3, PTK2, PTK2B,
PTK6, PTMA, PTMS, PTOV1, PTP4A1, PTP4A2, PTPA, PTPDC1, PTPMT1, PTPN1, PTPN11, PTPN12, PTPN13, PTPN2, PTPN22, PTPN23, PTPN4, PTPN6, PTPN7, PTPN9, PTPRC, PTPRCAP, PTRH1, PTRH2, PTRHD1,
PTS, PUDP, PUF60, PUM1, PUM3, PURA, PURB, PURG, PUS1, PUS10, PUS3, PUS7, PUS7L, PUSL1, PVRIG, PVT1, PWP1, PWP2, PWWP2A, PXK, PXMP2, PXT1, PXYLP1, PYCARD, PYCR2,
PYCR3, PYGB, PYGM, PYGO2, PYM1, PYROXD1, QKI, QNG1, QPCTL, QPRT, QRICH1, QRSL1, QSER1, QSOX1, QSOX2, QTGAL, QTMAN, QTRT1, QTRT2, R3HCC1, R3HCC1L, R3HDM1, RAB10, RAB11A, RAB11B,
RAB11FIP1, RAB11FIP3, RAB12, RAB13, RAB14, RAB18, RAB1A, RAB1B, RAB20, RAB21, RAB22A, RAB24, RAB27A, RAB29, RAB2A, RAB2B, RAB30, RAB33B, RAB34, RAB35, RAB38, RAB39B, RAB3GAP1, RAB3GAP2, RAB3IP,
RAB40C, RAB43, RAB4A, RAB4B, RAB4B-EGLN2, RAB5A, RAB5B, RAB5IF, RAB6A, RAB7A, RAB8A, RAB8B, RAB9A, RABAC1, RABEP1, RABEP2, RABEPK, RABGAP1, RABGAP1L, RABGEF1, RABGGTA, RABGGTB, RABIF, RABL2B, RABL3,
RABL6, RAC1, RAC2, RAC3, RACGAP1, RACK1, RAD1, RAD17, RAD18, RAD23A, RAD23B, RAD50, RAD51, RAD51C, RAD51D, RAD51L3-RFFL, RAD52, RAD54B, RAD54L, RAD9B, RAE1, RAET1K, RAF1, RAI1, RALA,
RALBP1, RALGAPA1, RALGAPA2, RALGAPB, RALGDS, RALY, RAMAC, RAN, RANBP1, RANBP10, RANBP2, RANBP3, RANBP6, RANBP9, RANGAP1, RAP1A, RAP1B, RAP2A, RAP2B, RAP2C, RAPGEF6, RARA, RARS1, RARS2, RASA1,
RASA2, RASA3, RASAL3, RASGEF1B, RASGRP1, RASGRP4, RASIP1, RASL11A, RASSF1, RASSF2, RASSF3, RASSF4, RASSF5, RAVER1, RB1, RB1CC1, RBAK, RBAK-RBAKDN, RBBP4, RBBP5, RBBP6, RBBP8, RBBP9, RBCK1, RBFA,
RBIS, RBKS, RBL1, RBL2, RBM12, RBM12B, RBM12B-AS1, RBM14, RBM14-RBM4, RBM15, RBM15B, RBM17, RBM18, RBM22, RBM23, RBM25, RBM26, RBM26-AS1, RBM27, RBM28, RBM3, RBM33, RBM34, RBM38, RBM39,
RBM4, RBM41, RBM42, RBM43, RBM45, RBM47, RBM48, RBM4B, RBM6, RBM7, RBM8A, RBMS3, RBMX, RBMXL1, RBPJ, RBSN, RBX1, RC3H2, RCAN1, RCBTB2, RCC1, RCC1L, RCC2, RCCD1, RCE1,
RCHY1, RCL1, RCN1, RCN2, RCOR1, RCOR3, RCSD1, RDH10, RDH11, RDH14, RDM1, RDX, REC8, RECQL, RECQL4, REEP3, REEP5, REL, RELA, RELB, RELL2, RELT, REPIN1, REPS1, RER1,
RERE, RERG, RESF1, REST, RETREG2, RETSAT, REV1, REV3L, REX1BD, REXO1, REXO2, REXO4, RFC1, RFC2, RFC3, RFC4, RFESD, RFFL, RFK, RFT1, RFTN1, RFWD3, RFX1, RFX2, RFX3,
RFX5, RFX7, RFXANK, RGL1, RGL2, RGP1, RGS1, RGS10, RGS14, RGS16, RGS5, RGS6, RGS9, RGS9BP, RHAG, RHBDD1, RHBDD3, RHBDL1, RHEB, RHEBL1, RHEX, RHNO1, RHOA, RHOB, RHOBTB3,
RHOC, RHOF, RHOG, RHOH, RHOQ, RHOT1, RHOT2, RHOV, RIBC1, RIC1, RIC8A, RIC8B, RICTOR, RIF1, RIGI, RILP, RILPL1, RILPL2, RIN1, RING1, RINT1, RIOK1, RIOK2, RIOK3, RIOX1,
RIOX2, RIPK2, RIPOR2, RIT1, RITA1, RLF, RLIG1, RLIM, RMC1, RMDN1, RMDN3, RMI1, RMI2, RMND1, RMND5B, RMP64, RMRP, RNASE4, RNASE6, RNASEH1, RNASEH2A, RNASEH2B, RNASEH2C, RNASEK, RNASEK-C17orf49,
RNASET2, RND1, RND2, RNF10, RNF103, RNF11, RNF111, RNF113A, RNF114, RNF115, RNF121, RNF122, RNF123, RNF125, RNF126, RNF13, RNF130, RNF135, RNF138, RNF138P1, RNF139, RNF141, RNF145, RNF146, RNF149,
RNF151, RNF166, RNF167, RNF168, RNF169, RNF170, RNF185, RNF187, RNF19A, RNF19B, RNF2, RNF207, RNF213, RNF214, RNF216, RNF216P1, RNF220, RNF24, RNF25, RNF31, RNF32, RNF32-DT, RNF34, RNF38, RNF4,
RNF43, RNF44, RNF5P1, RNF6, RNF7, RNF8, RNFT1, RNFT2, RNGTT, RNH1, RNLS, RNMT, RNPC3, RNPEP, RNPS1, RNU11, RNU12, RNU4ATAC, RNU6ATAC, RO60, ROCK1, ROCK2, ROGDI, ROM1, ROMO1,
ROPN1L, RP9, RP9P, RPA1, RPA2, RPA3, RPAIN, RPAP1, RPAP2, RPAP3, RPF1, RPF2, RPGR, RPGRIP1L, RPIA, RPL10, RPL10A, RPL11, RPL12, RPL13, RPL13A, RPL13AP5, RPL14, RPL15, RPL17,
RPL17-C18orf32, RPL18, RPL18A, RPL19, RPL21, RPL21P28, RPL22, RPL22L1, RPL23, RPL23A, RPL23AP53, RPL24, RPL26, RPL26L1, RPL27, RPL27A, RPL28, RPL29, RPL3, RPL30, RPL31, RPL32, RPL32P3, RPL34, RPL35,
RPL35A, RPL36, RPL36A, RPL36A-HNRNPH2, RPL36AL, RPL37, RPL37A, RPL38, RPL39, RPL39L, RPL4, RPL41, RPL5, RPL6, RPL7, RPL7A, RPL7L1, RPL8, RPL9, RPLP0, RPLP1, RPLP2, RPN1, RPN2, RPP14,
RPP25, RPP25L, RPP30, RPP38, RPP38-DT, RPP40, RPPH1, RPRD1A, RPRD1B, RPRD2, RPRM, RPS10, RPS10-NUDT3, RPS11, RPS12, RPS13, RPS14, RPS15, RPS15A, RPS16, RPS19, RPS19BP1, RPS2, RPS20, RPS21,
RPS23, RPS24, RPS25, RPS26, RPS27, RPS27A, RPS27L, RPS28, RPS29, RPS3, RPS3A, RPS4X, RPS5, RPS6, RPS6KA3, RPS6KA5, RPS6KB2, RPS6KC1, RPS7, RPS8, RPS9, RPSA, RPTOR, RPUSD1, RPUSD2,
RPUSD4, RRAGA, RRAGB, RRAGD, RRAS, RRBP1, RREB1, RRM1, RRM2, RRM2B, RRN3, RRN3P1, RRN3P2, RRP1, RRP12, RRP15, RRP1B, RRP7A, RRP7BP, RRP8, RRP9, RRS1, RSAD1, RSBN1, RSBN1L,
RSF1, RSL1D1, RSL24D1, RSPH3, RSPH6A, RSPRY1, RSRC1, RSRC2, RSRP1, RTBDN, RTCA, RTCB, RTEL1, RTEL1-TNFRSF6B, RTF1, RTF2, RTKN, RTL10, RTN3, RTN4, RTN4IP1, RTP4, RTRAF, RTTN, RUBCN,
RUBCNL, RUFY1, RUFY2, RUNDC1, RUNX1, RUNX3, RUSC1-AS1, RUSF1, RUVBL1, RUVBL2, RWDD1, RWDD2A, RWDD2B, RWDD3, RWDD4, RXFP3, RXYLT1, RYBP, S100A13, S100B, S100PBP, S1PR1, S1PR2, S1PR4, SAA2,
SAA2-SAA4, SAAL1, SAC3D1, SACK1D, SACK1E, SACK1G, SACM1L, SAE1, SAFB, SAFB2, SAGE1, SAMD1, SAMD10, SAMD12, SAMD12-AS1, SAMD13, SAMD15, SAMD3, SAMD4B, SAMD8, SAMM50, SAMSN1, SANBR, SAP18, SAP30,
SAP30L, SAPCD2, SAR1A, SAR1B, SARAF, SARM1, SARNP, SARS2, SART1, SART3, SASH3, SASS6, SAT1, SAV1, SAXO2, SBDS, SBDSP1, SBNO2, SC5D, SCAF1, SCAF11, SCAF4, SCAF8, SCAI, SCAMP1,
SCAMP2, SCAMP3, SCAMP4, SCAND1, SCAND2P, SCAND3, SCAP, SCARB1, SCARB2, SCARNA13, SCARNA16, SCARNA2, SCD, SCFD1, SCFD2, SCGB1C1, SCIMP, SCLT1, SCLY, SCMH1, SCN8A, SCN9A, SCNM1, SCNN1G, SCO1,
SCO2, SCRIB, SCRN1, SCRN2, SCRN3, SCYL3, SDAD1, SDC1, SDCCAG8, SDE2, SDF2, SDF2L1, SDF4, SDHAF1, SDHAF2, SDHAF3, SDHAP3, SDHC, SDHD, SDK1, SDR39U1, SDR42E1, SEC11A, SEC11C, SEC13,
SEC14L1, SEC16A, SEC22A, SEC22B, SEC22C, SEC23B, SEC23IP, SEC24A, SEC24B, SEC24B-AS1, SEC24C, SEC24D, SEC31A, SEC61A1, SEC61B, SEC61G, SEC62, SEC63, SECISBP2, SECISBP2L, SEH1L, SEL1L, SEL1L3, SELENOF, SELENOH,
SELENOI, SELENOK, SELENOO, SELENOT, SELL, SELPLG, SEM1, SEMA4B, SEMA4C, SEMA5A, SEMA6A, SEMA7A, SENP1, SENP3, SENP3-EIF4A1, SENP5, SENP6, SENP7, SEPHS2, SEPSECS, SEPT5-GP1BB, SEPTIN11, SEPTIN2, SEPTIN6, SEPTIN7,
SEPTIN7P2, SEPTIN9, SERAC1, SERBP1, SERF2, SERF2-C15ORF63, SERGEF, SERINC1, SERINC3, SERINC4, SERINC5, SERP1, SERPINB1, SERPINB8, SERPINH1, SERPINI1, SERTAD1, SERTAD2, SERTAD3, SESN1, SESN2, SET, SETBP1, SETD1A, SETD1B,
SETD2, SETD4, SETD5, SETD6, SETD9, SETDB1, SETDB2, SETMAR, SETX, SF1, SF3A1, SF3A2, SF3A3, SF3B1, SF3B2, SF3B3, SF3B4, SF3B5, SF3B6, SFI1, SFMBT1, SFN, SFPQ, SFR1, SFSWAP,
SFT2D1, SFT2D2, SFT2D3, SFXN1, SFXN2, SFXN4, SFXN5, SGCE, SGF29, SGMS1, SGO1, SGO2, SGPL1, SGPP1, SGPP2, SGSM2, SGSM3, SGTA, SH2B1, SH2B3, SH2D3C, SH2D4B, SH3BGR, SH3BGRL3, SH3BP1,
SH3BP5L, SH3GL1, SH3GLB1, SH3GLB2, SH3KBP1, SH3RF1, SH3RF3, SH3TC1, SHARPIN, SHC1, SHF, SHFL, SHLD1, SHLD2, SHOC2, SHPK, SHPRH, SHQ1, SHROOM1, SIAH1, SIAH2, SIDT1, SIGLEC10, SIGLEC6, SIGMAR1,
SIK1, SIK2, SIK3, SIL1, SIN3A, SINHCAF, SIPA1, SIPA1L3, SIRAL1, SIRAL2, SIRT1, SIRT2, SIRT3, SIRT4, SIRT5, SIRT6, SIT1, SIX5, SKA1, SKA2, SKA3, SKAP1, SKAP2, SKIC3, SKIC8,
SKIDA1, SKIL, SKP1, SKP2, SLAIN1, SLAIN2, SLAMF1, SLAMF6, SLAMF7, SLBP, SLC10A3, SLC10A7, SLC11A2, SLC12A2, SLC12A4, SLC12A6, SLC12A9, SLC14A2, SLC15A3, SLC15A4, SLC16A1, SLC16A10, SLC16A13, SLC16A14, SLC16A3,
SLC16A6, SLC17A5, SLC17A9, SLC18B1, SLC19A1, SLC19A2, SLC1A1, SLC1A4, SLC1A5, SLC20A1, SLC20A2, SLC22A5, SLC23A1, SLC25A10, SLC25A11, SLC25A12, SLC25A13, SLC25A15, SLC25A16, SLC25A17, SLC25A19, SLC25A20, SLC25A21, SLC25A22, SLC25A23,
SLC25A28, SLC25A3, SLC25A30, SLC25A32, SLC25A35, SLC25A36, SLC25A37, SLC25A38, SLC25A39, SLC25A4, SLC25A40, SLC25A44, SLC25A45, SLC25A46, SLC25A5, SLC25A5-AS1, SLC25A51, SLC25A53, SLC25A6, SLC26A1, SLC26A2, SLC26A4, SLC27A3, SLC27A4, SLC27A5,
SLC29A1, SLC29A2, SLC29A3, SLC2A1, SLC2A13, SLC2A3, SLC2A4, SLC2A4RG, SLC2A5, SLC2A6, SLC2A8, SLC30A1, SLC30A5, SLC30A6, SLC30A7, SLC30A9, SLC31A1, SLC33A1, SLC33A2, SLC35A1, SLC35A2, SLC35A3, SLC35A4, SLC35A5, SLC35B1
